# negative regulation of L-leucine import across plasma membrane

Organism: Candida parapsilosis CDC317
Source: Gene Ontology annotations
Aspect: biological process
Evidence codes: IEA electronic annotation

Any process that stops, prevents or reduces the frequency, rate or extent of L-leucine import across plasma membrane.

Genes annotated directly (1):
- RSP5 (NEDD4 family E3 ubiquitin-protein ligase): acts upstream of or within, IEA

Identifier: GO:1905533
Synonyms: down regulation of L-leucine import into cell; down-regulation of L-leucine import into cell; downregulation of L-leucine import into cell; negative regulation of L-leucine import into cell
Parent terms: is a negative regulation of organic acid transport; is a negative regulation of transmembrane transport; is a negative regulation of amino acid transport; is a regulation of L-leucine import across plasma membrane
Regulates: negatively regulates L-leucine import across plasma membrane
